Gene set: 11,14,15-THETA
Species: Homo sapiens
Database: Harmonizome dataset HMDB Metabolites of Enzymes
Description: A leukotriene that has formula C20H34O5. (Chemical Entities of Biological Interest Ontology, CHEBI_34131)
Link: http://www.hmdb.ca/metabolites/HMDB04694
Set type: metabolite
Association: protein-metabolite associations by manual literature curation
Measurement: association by literature curation

Genes (24):
CYP19A1, CYP3A4, CYP2C18, CYP4X1, CYP2J2, CYP2E1, CYP3A5, CYP2D6, CYP2C8, CYP3A7, CYP1A1, CYP2C19, CYP2C9, CYP2F1, CYP1A2, CYP3A43, CYP4B1, CYP2S1, CYP1B1, CYP2A13, CYP2A7, CYP4Z1, CYP2B6, CYP2A6
